Organism: Macaca mulatta
Source: Gene Ontology annotations
Aspect: biological process
Evidence codes: IBA biological aspect of ancestor; IEA electronic annotation

Genes annotated directly (1):
- HAMP (hepcidin antimicrobial peptide): involved in, IBA; IEA

Genes annotated directly: involved in, IEA (11):
- TFRC (transferrin receptor)
- HFE (homeostatic iron regulator)
- TFR2 (transferrin receptor 2)
- TF (transferrin)
- PICALM (phosphatidylinositol binding clathrin assembly protein)
- CYBRD1 (cytochrome b reductase 1)
- TMPRSS6 (transmembrane serine protease 6)
- BMP6 (bone morphogenetic protein 6)
- HEPH (hephaestin)
- HMOX1 (heme oxygenase 1)
- SLC11A2 (solute carrier family 11 member 2)

GO term: multicellular organismal-level iron ion homeostasis
A chemical homeostatic process involved in the maintenance of a steady state level of iron within extracellular body fluids, such as blood, xylem or phloem, of a multicellular organism. This is distinct from maintenance of cellular homeostasis, which occurs within a cell.
Identifier: GO:0060586
Synonyms: multicellular organismal iron ion homeostasis
Parent terms: is a monoatomic cation homeostasis; is a inorganic ion homeostasis; is a multicellular organismal-level chemical homeostasis
